Gene list: CTV-1
Species: Homo sapiens
Database: Harmonizome dataset GDSC Cell Line Gene Expression Profiles
Description: disease: leukemia, acute myeloid (Cell Line Ontology, CLO_0002638)
Set type: cell line
Association: gene-cell line associations by differential expression of gene across cell lines
Measurement: gene expression by microarray

High expression (368):
KATNB1 SOCS1 JUND LCK CAMTA2 RNF44 DUSP6 TMA7 SF3B5 USP20 NUP43 SLC25A38 ANP32B ZBTB24 IL9R GIMAP5 MATK FGF17 HSPA1A CDRT4 HSPA1B MVB12B ITGAL MAP3K7 STIM1
MAX WT1-AS RGS16 ZBTB16 INSL3 SOX21 CORO1B GIMAP6 SET CYP2E1 TLE3 SLC43A1 LY6G5C LAT COX7A2 LTB PSMB1 TTLL3 GPX5 FBXO22 TNF PMFBP1 SMPD2 MATN1 HYMAI
TBP SHMT2 ARHGEF1 CD69 PSD4 MTRF1L MRM1 PER1 UBP1 CSNK1G2 COPB1 UXT RPS12 EMID1 ROBO3 BRPF1 KIR3DL3 FYN PIM1 CYP2R1 CD3D ABCC8 DDIT4 PRKD2 TREML2
HOXB9 ZNF764 PKD2L2 CYTH4 MICAL1 NKG7 GPR75 GRK6 LZTFL1 RPL27A BCORL1 RGS6 RUNX3 HDAC1 ACTG1 SERP1 RIN3 HOXB8 IGSF9B OXT ZNF136 PEX3 CYTH2 DMWD IFITM1
KIR2DS2 WTAP ZC3HAV1 SYNCRIP DND1 CDSN RPL28 TRGV5 WT1 UBASH3A STK10 FAM30A NFATC2IP STK24 RAX NOP53 WSB1 HSPA6 TBPL1 IER2 EEF1A1 KIR3DL2 AGAP2 ICOS GHSR
CARD8 GRM2 ZNF484 CISH LARP1 FLT3LG TSPAN9 POU6F1 PPP1R16B AMELX FBXL12 CD3E GATAD2A RNF185 RAB3D RPS29 NTN1 HDC EIF1 WDR55 STAT5A H3C2 SIGLEC6 HRH2 NDST2
KDM6B ESYT1 CD1A ERCC1 H3-4 GZMA DOK2 SEPTIN9 PTGDR2 APBA2 GDF10 WRNIP1 LRCH4 HUWE1 SNX3 RARA SPIN2A ZAP70 OR3A1 MRPL2 SCAF8 CHAD PSORS1C2 AEN ZNF695
GPSM3 IFT54 HIVEP2 KLHDC4 ZZEF1 MARK4 SMAD2 MATN4 EPM2A DGCR8 PCDHA6 DCHS2 CD7 CTSW FAU RPL36 RETN TPT1 IGLJ3 OAZ1 KCNE5 CSK CCAR2 TOR1A RPS23
PIGQ SREBF2 KANK3 MIER2 PITPNM1 CHST2 CACNB1 LIPE KCNJ9 MAPK7 TSPYL4 PLCB2 CELF2 PIAS4 REPS1 ABCD4 GAB2 RNF144A PRF1 AFF2 BATF3 POLR2A ACTR3 BRD1 PRKN
SCAP ALDH8A1 PTPN9 ZNF551 MIS12 RBM15B RPS3 YARS1 PTPRCAP TBX19 BMP8A NXPE3 LIME1 NR6A1 KCNK5 XPNPEP2 ZPBP IFITM2 EMCN OCLM IDUA NKTR PGGHG PTBP1 DOLPP1
KLF1 PHF10 MARCKSL1 TTF1 TRIB3 RPLP1 NR5A1 ATP1B4 RGR ELOA2 ZNF451 PPP1R15A SH2D2A CHI3L2 CYP2A6 PTPN7 HNRNPA1 TENT2 ARID3B RNF2 SPN S1PR4 RPS20 ZNF26 ZNF432
DCLK2 MAU2 KIAA0509 SLCO2A1 NDUFB8 CHIT1 LGALS14 LRFN4 PIP5K1C LEF1 WAS B3GAT1 RNPEPL1 BRD4 NXF3 CSF2 KRT2 INPP5E RANBP9 ATF7IP2 GIT1 ATP6V0A2 LIMD2 PGPEP1 TWNK
SAMSN1 HSPA1L IL12RB1 HOXB2 KIF21B OSBPL8 FBXO41 PLK3 IMPG1 ADNP2 DUSP2 DCAF1 GNLY MYH3 CBFA2T3 DUSP7 GATA1 AAK1 DAZAP1 ATOH1 CSF1R SEC14L4 ITK ZNF440 RPL10L
KCTD13 PPP6R1 ZNF696 TP53 DDX17 ATP2A3 MTHFR HEMK1 CDV3 CD96 ALDOA LMBR1L SH2D1A RPS6KA5 GOSR1 LIG1 SSTR4 TAL1 RPS19 RPS2 TTC21B CEP135 HEYL ARHGAP4 NCR3
CORO1A STAT5B MAP3K4 IL27RA CSH1 PPP3CB RNF122 EVL C2CD2L RBP3 YJU2B PPP6R2 SH3BP5 DES HSP90AA1 EIF3L YBX3 GIPR

Low expression (163):
CALM2, MSH6, RPE, EVI5, FBXO11, CLCC1, SLC25A13, STX12, TJP2, UBE2H, SOCS5, PPP1R12B, KCTD3, PEX7, SCPEP1, PAFAH2, CLTC, ST7, ITGB4, P4HA2, GALNT1, RBM12, GGH, EIF4EBP1, SGMS1,
CRIPT, CARTPT, H2BC12L, TRAP1, NUDT9, FNDC3B, ZNF562, SMAD5, DDI2, QDPR, ARPC1A, MNS1, MMP2, PRKAB2, RIDA, TBCCD1, PSD3, WDR76, LMNA, SCARB2, POP5, TIMM23, SPATS2L, INTS12, CSNK1G1,
MSH2, ZFYVE21, ZSCAN9, TTC12, GTF2A2, DNMBP, PSME3IP1, SERPINB9, CTBP2, CPQ, GPSM2, ACVR2A, WASHC5, ARHGEF11, CAPZA2, ACOT13, MTOR, HIP1, MEST, LTBR, GALNT11, MEAK7, MRPS14, MYO15A, WDFY3,
GEMIN6, NELFCD, H1-2, PSG6, ARHGAP29, CIDEC, SLC39A7, POLL, SKIC3, LIMA1, SCMH1, GRB10, SPATA6, FPGT, NFIB, MRPS28, BCL2L2, ILK, ARHGEF12, DARS2, MLPH, RNF146, MKLN1, CYB5R1, ELP4,
KIF13A, ATP5PD, RABEP1, ETFA, ECPAS, VN1R1, PRDX1, ALDH1A3, NPTN, SLC1A7, ATP6V1A, DNAJC7, FAM234B, TTC23, CLMN, PSG9, LRP4, PPP2R3A, KANK2, OXSM, CTSK, IARS2, TSLIG3A, PRKRA, RAD23B,
UBB, API5, SERPINB6, GLRX3, PARP4, RNF126P1, DNASE1L1, DYNLRB1, RGS20, AP4M1, MVP, HSPG2, FASTKD2, LITAF, MRPL40, ZNF281, UBE2E3, TMEM14B, RFPL3, HERC3, IFT57, SKAP2, NUP133, SDF2, MCFD2,
LEFTY1, DNAJB4, EHBP1, TUBGCP5, DENND2B, CAMSAP2, TFCP2, LAMC1, SPATA20, PIGF, EPS8, DTWD1, H2BC17
